Organism: Homo sapiens
Source: Harmonizome dataset GO Biological Process Annotations 2023
Set type: biological process
Association: gene-biological process associations from curated gene annotations
Measurement: association by literature curation

Genes (9):
SLC38A2, SLC38A7, SLC1A4, SLC38A1, SLC38A3, SLC38A6, SLC1A5, SLC38A5, SLC38A9

Gene set: glutamine transport
The directed movement of glutamine, 2-amino-4-carbamoylbutanoic acid, into, out of or within a cell, or between cells, by means of some agent such as a transporter or pore. (Gene Ontology, GO_0006868)
Link: http://amigo.geneontology.org/amigo/term/GO_0006868
